Organism: Homo sapiens
Source: Enrichr library COVID-19 Related Gene Sets 2021
Set type: gene sets from coronavirus studies: infection signatures, host interactors and screen hits
Resource: https://maayanlab.cloud/covid19/

Genes (469):
NFYA, SCAP, GMEB2, ZC3HC1, ROM1, LIMD1, SFXN2, RNF217, SLC15A3, ZBTB34, ZFYVE27, AKAP8L, CD79A, IFIT3, CBX6, TLE1, GBP1, CEP57L1, POLD3, DYRK1B, PHF20, DGKG, BBC3, MAML1, ZNF343,
ATF1, SSH1, SOCS3, CHCHD10, DNAJC14, IL27RA, TMEM62, RCC1, NLRP6, ZNF592, MEF2D, IL17D, GJA9, LRRN1, CTTNBP2NL, UBR4, DNASE1L2, TCEA3, GPATCH1, IER5, ZSWIM8, COQ7, CNNM3, ABLIM2, RIGI,
PPARA, IKBKB, SYNDIG1, PPT2, GNMT, PIK3AP1, ZNF264, KLHL21, SLC31A1, PHF12, RALGPS1, ABHD3, NHERF4, BAG2, VPS37C, PAWR, MARS2, SLC31A2, NUP62CL, TGFA, AHR, FAM187B, UTP15, HDAC10, TTLL11,
PPWD1, DTX3L, RAB5C, SEMA4F, PTGS2, KLF7, CD79B, MCM4, SIGMAR1, DHX58, CADM1, TSPYL5, MCM8, COL18A1, REL, SBNO2, TGIF1, CCDC117, SPCS1, MCAT, ZFP1, ADORA2A, KAT2A, CAPN10, PARPBP,
KIF1B, GOLGA5, BAK1, ZNF329, FITM2, FBXO38, MOB3A, ALCAM, LCOR, FOXRED1, MS4A1, HECW2, CCNE2, LRP5, DAPP1, TET3, SPIB, TTPAL, THAP8, TAPBP, CDK2AP2, TJAP1, SRPK2, TBPL1, HSPH1,
TSC2, PTGES3, FCAR, SMAGP, RNF38, RABEP2, ATG2A, WNT5A, LRIF1, PITPNB, GNG7, STAT3, ELOVL5, PEX11B, AAMP, FKRP, MR1, CLIP2, PPIH, RSPH3, SLC25A44, KLF2, AHDC1, MFSD12, EIF2AK2,
ICOSLG, CNR2, CCR10, VAV2, TAGAP, AASS, URB2, VPS18, PRDM8, AMER1, DBNDD1, B3GNT7, SUPT3H, HSPA6, CDR2, ENPP5, CCR9, KDM4A, MFHAS1, TMEM140, HS3ST1, ATG9B, TMEM230, SSPN, FTSJ1,
GPSM3, PTPN13, MDFIC, FAM110C, IRF2BPL, CLDN7, UBE4A, POLR3F, TECR, PSME3, FCRL1, KANSL3, SLC35C1, NFKBIE, ZNF766, ICAM2, TMEM43, PIGX, CPAP, WDR82, RNF19B, MEN1, ITGB7, HDAC9, MYADM,
PDGFB, IFIH1, TIGD7, TRAK1, PIP5K1C, EIF4A3, CMTM7, NUP43, RTEL1, ABHD5, ZFP36, EZH1, NUAK2, TMEM38B, TUFM, CRB3, URGCP, GOLPH3, DPP9, BTG2, PPP3R1, ITGA5, APPL2, CASS4, RDH12,
CHSY1, ZSWIM4, RACGAP1, WAS, GLT8D2, PIM3, TATDN2, SCML1, SLCO5A1, ORAI1, MAST4, GBP2, ZNF383, RAB30, TM9SF2, ARID3B, RBM10, SP140, ZNF672, STXBP4, CDC25B, FMO5, P4HA3, CMTM8, LPP,
GBP6, TMOD2, RELT, PATZ1, RFX8, SH2B3, ZNF611, HELZ2, CCR4, DESI1, GDPGP1, SOCS1, DUSP1, RNF41, DNAJB1, SERHL2, TLR2, PNOC, NFKBID, ZNF780A, CD40, PSAT1, ZNF778, AMMECR1L, ERF,
FOSL2, TACR2, CD19, USB1, DHRS9, RGMB, SPATA2L, KRT18, MON2, MEF2C, PCIF1, AIRE, TBP, FOS, SLBP, MKNK2, CTDSP1, WDFY4, PROZ, CLPTM1, GPSM1, SH3BP2, RARA, ATN1, ABHD12,
TMEM185B, KCP, MPZL2, PSMB5, PATL1, RHOF, ESRRA, IRF7, NETO2, PARM1, IFIT2, DHPS, PDE4B, PPIL4, PPP2R1A, FZD2, HIC2, ACVR1B, TRIM25, HSPA8, GPR180, MAFF, AIG1, BNIP3, TMEM176A,
RHEBL1, EFCAB11, PGAM2, ZBTB2, TSPAN13, TLR3, MAPK1IP1L, SBF1, PHF2, IL17RB, OSM, TMEM184B, TIMM21, PRDM12, ARHGAP32, KLHL25, CTU1, ZP3, SPRYD3, CBX7, CAMSAP2, SCN3A, TRIM6, SLC23A1, EML5,
FLCN, HID1, FOSB, VPS35, ADAT3, EOGT, ZNF692, OXNAD1, TDRD7, TMPRSS13, MPZL3, GNA11, NFKBIZ, RHBDD2, MBOAT4, ZWINT, CSRNP1, ZC3H3, ARL16, PPP1R12B, CXCR5, EDARADD, STRN4, NPC1, CD80,
STARD3, ARHGEF39, TREX1, RNF220, HSH2D, OSBPL11, IFIT5, SLC12A4, GSE1, STIP1, NRF1, SSBP2, CHEK2, TIMELESS, SIGLEC10, RP2, ADAMTS17, IL1RAP, ADCK2, PDE7B, APBA1, ARHGDIA, IFI6, MUTYH, SEC22B,
MFAP3, IP6K1, TIGD3, DHX33, BDKRB1, FAM221A, FSD1L, ZNF317, USP21, HVCN1, MRPL49, STAMBPL1, FCRLA, MTA3, CDC42BPB, ECE1, HSPBAP1, MAN2A2, KIF20A, GRWD1, PNMA1, LRRC32, TMEM234, JMJD6, PAK3,
FASTKD3, RIPK2, JMJD7, ATP2A3, ZNF460, FURIN, CBFA2T2, ERRFI1, SPATA7, TSC22D3, TFEB, TSC22D2, SLC35E1, ZNF786, RBM14, MAU2, KCTD7, PPM1J, SCUBE3, TNKS2, CTDNEP1, UBE2A, TUBB3, SNX13, KRTCAP3,
VAMP2, KIAA1958, CA8, CRIP2, DTX2, GDI1, SLC5A6, IL1B, HRK, SF3B4, CD320, CDK3, RARG, LMBRD1, ZBTB7B, UCHL1, STRIP1, LMNA, PKNOX1

Set: Top 500 down genes for SARS-CoV-2 infection in Rhesus macaques at Group 1 dose in PBMCs at 10 DPI from GSE156701
Study: GSE156701
